Organism: Homo sapiens
Source: Enrichr library Rummagene signatures
Set type: gene sets mined from supplementary tables of open-access papers
Resource: https://rummagene.com/

Labelled down (50):
PCDH20 PROZ AMDHD1 DNAJC12 CSRNP1 SLITRK3 CADM2 NAMPT ABCB11 HSD17B11 APOF CYP2C18 SHBG P4HA1 IGFBP1 SDS GSTM3 ACKR2 SAA1 IGF1 NR0B2 VIL1 CHAC1 STEAP1 GPR88
SAA2 COX7B IGFBP2 STEAP1B SLC16A7 ALDH6A1 ADTRP CYP2C19 SLC51A ANGPTL4 CPN1 SLC16A1 CA14 PPM1K SLC25A25 TSPAN13 SOCS2 CYP2C9 NNMT CDH23 IL1RN FGL1 RNF152 HPRT1 HAL

Set: PMC5556226-medi-96-e7743-s003.xlsx-Down-Unnamed 0
Study: PMC5556226
